Phenotype: normal protein localization to centromere central core
Species: Schizosaccharomyces pombe
Database: PomBase single-locus phenotype annotations
Description: A cell phenotype observed in the vegetative growth phase of the life cycle in which the localization of a protein to the central core of the centromeric region of a chromosome is normal (i.e. indistinguishable from wild type.
Identifier: FYPO:0007234
Synonyms: normal protein localisation to centromere central core; normal protein localization to centromere central core during vegetative growth
Parent terms: is a normal protein localization to centromere during vegetative growth

Genes whose perturbation gives this phenotype (7):
- mis15 (kinetochore protein Mis15): mis15-68 (amino_acid_mutation, Not assayed or wild type, microscopy) PMID:29899117
- hhf1 (histone H4 h4.1): hhf1+ (wild_type, Overexpression, Co-immunoprecipitation experiment) PMID:17677001
- ccp1 (CENP-A histone disassembly chaperone Ccp1): ccp1delta (deletion, microscopy) PMID:29899117
- gar2 (nucleolin): gar2delta (deletion, microscopy) PMID:29899117
- mis12 (MIS12/MIND complex Mis12): mis12-537 (amino_acid_mutation, Not assayed or wild type, microscopy) PMID:29899117
- taz1 (telomere length regulator): taz1delta (deletion, Chromatin immunoprecipitation experiment) PMID:22279046
- fta6 (protein Fta6): fta6delta (deletion, microscopy) PMID:29899117
